Eumetopias jubatus: curated Gene Ontology annotations
Source: UniProt-GOA
Evidence codes: ISS sequence or structural similarity

NADH dehydrogenase (ubiquinone) activity (molecular function, GO:0008137)
- MT-ND4L (NADH-ubiquinone oxidoreductase chain 4L): enables, ISS

integrin binding (molecular function, GO:0005178)
- IL1B (Interleukin-1 beta): enables, ISS

melanosome organization (biological process, GO:0032438)
- APOE (Apolipoprotein E): involved in, ISS

positive regulation of T-helper 1 cell cytokine production (biological process, GO:2000556)
- IL1B: involved in, ISS

positive regulation of type II interferon production (biological process, GO:0032729)
- IL1B: involved in, ISS

vascular endothelial growth factor production (biological process, GO:0010573)
- IL1B: involved in, ISS

cytoplasm (cellular component, GO:0005737)
- SRY (Sex-determining region Y protein): located in, ISS
- MX1 (Interferon-induced GTP-binding protein Mx1): located in, ISS

extracellular exosome (cellular component, GO:0070062)
- APOE: located in, ISS

extracellular region (cellular component, GO:0005576)
- APOC1 (Apolipoprotein C-I): located in, ISS
- APOE: located in, ISS
- IL1B: located in, ISS

extracellular vesicle (cellular component, GO:1903561)
- APOE: located in, ISS

lysosome (cellular component, GO:0005764)
- IL1B: located in, ISS

mitochondrial inner membrane (cellular component, GO:0005743)
- MT-CYB (Cytochrome b): located in, ISS
- MT-ND4L: located in, ISS

multivesicular body, internal vesicle (cellular component, GO:0097487)
- APOE: located in, ISS

nuclear speck (cellular component, GO:0016607)
- SRY: located in, ISS

nucleus (cellular component, GO:0005634)
- SRY: located in, ISS

respiratory chain complex I (cellular component, GO:0045271)
- MT-ND4L: part of, ISS
